Gene set: GOBP_NEGATIVE_REGULATION_OF_SMOOTH_MUSCLE_CELL_MIGRATION
Species: Mus musculus
Database: MSigDB 2026.2.Mm, GO biological process
Description: negative regulation of smooth muscle cell migration
Exact source: GO:0014912

Members (35):
- Adipoq (adiponectin, C1Q and collagen domain containing)
- Aif1 (allograft inflammatory factor 1)
- Apex1 (apurinic/apyrimidinic endonuclease 1)
- Bmpr1a (bone morphogenetic protein receptor, type 1A)
- Cav1 (caveolin 1, caveolae protein)
- Coro1b (coronin, actin binding protein 1B)
- Drd4 (dopamine receptor D4)
- Gna12 (guanine nucleotide binding protein, alpha 12)
- Gna13 (guanine nucleotide binding protein, alpha 13)
- Gstp1 (glutathione S-transferase, pi 1)
- Gstp2 (glutathione S-transferase, pi 2)
- Igfbp3 (insulin-like growth factor binding protein 3)
- Igfbp5 (insulin-like growth factor binding protein 5)
- Ilk (integrin linked kinase)
- Lrp1 (low density lipoprotein receptor-related protein 1)
- Mef2c (myocyte enhancer factor 2C)
- Myh9 (myosin, heavy polypeptide 9, non-muscle)
- Myocd (myocardin)
- Ndrg4 (N-myc downstream regulated gene 4)
- Nfe2l2 (nuclear factor, erythroid derived 2, like 2)
- Park7 (Parkinson disease (autosomal recessive, early onset) 7)
- Ppard (peroxisome proliferator activator receptor delta)
- Pparg (peroxisome proliferator activated receptor gamma)
- Ppargc1a (peroxisome proliferative activated receptor, gamma, coactivator 1 alpha)
- Prkg1 (protein kinase, cGMP-dependent, type I)
- Ptpn1 (protein tyrosine phosphatase, non-receptor type 1)
- Rbpj (recombination signal binding protein for immunoglobulin kappa J region)
- Rhoa (ras homolog family member A)
- S1pr2 (sphingosine-1-phosphate receptor 2)
- Sema6d (sema domain, transmembrane domain (TM), and cytoplasmic domain, (semaphorin) 6D)
- Serpine1 (serine (or cysteine) peptidase inhibitor, clade E, member 1)
- Slit2 (slit guidance ligand 2)
- Tafa5 (TAFA chemokine like family member 5)
- Tpm1 (tropomyosin 1, alpha)
- Trib1 (tribbles pseudokinase 1)
